Organism: Homo sapiens
Source: miEAA, miRPathDB GO Molecular function mature

microRNAs (1):
hsa-miR-6847-5p

microRNA set: ion antiporter activity involved in regulation of postsynaptic membrane potential
